Organism: Saccharomyces cerevisiae S288C
Source: Gene Ontology annotations
Aspect: biological process
Evidence codes: IGI genetic interaction

Genes annotated directly (1):
- IXR1 (DNA-binding transcription repressor IXR1): involved in, IGI with RAD4 PMID:8538651; IGI with RAD2 PMID:8538651; IGI with RAD14 PMID:8538651

Further genes annotated to more specific terms (7):
CDC73, CTR9, LEO1, PAF1, RTF1, SPT4, SPT5

GO term: regulation of nucleotide-excision repair
Any process that modulates the frequency, rate or extent of nucleotide-excision repair.
Identifier: GO:2000819
Synonyms: regulation of NER; regulation of pyrimidine-dimer repair, DNA damage excision
Parent terms: is a regulation of DNA repair
Regulates: regulates nucleotide-excision repair
Child terms with annotated genes: regulation of transcription-coupled nucleotide-excision repair (7)
